GO0043522 leucine zipper domain binding
Homo sapiens, miEAA, miRWalk GO mature

microRNAs (16):
- hsa-miR-93-5p
- hsa-let-7b-5p
- hsa-let-7d-5p
- hsa-miR-221-3p
- hsa-miR-215-5p
- hsa-miR-149-5p
- hsa-miR-1229-3p
- hsa-miR-320a-3p
- hsa-miR-124-3p
- hsa-miR-151a-3p
- hsa-miR-183-5p
- hsa-miR-26b-5p
- hsa-miR-320b
- hsa-miR-335-5p
- hsa-miR-17-5p
- hsa-miR-192-5p
